Regulator: RFX1 (regulatory factor X1)
Organism: Homo sapiens
Source: RegNetwork

Targets (892):
ABAT, ABL1, ACADVL, ACE, ACKR1, ACP4, ADD1, ADGRG1, ADPRS, AGAP2, AGBL4, AGPAT1, AKNA, ALDH6A1, ALDOA, AMZ1, ANAPC11, ANKRD52, ANKRD6, ANKZF1, AOPEP, AP4M1, APLP1, APOO, AQP11,
AQP5, ARHGAP30, ARL6, ARL9, ARRDC3-AS1, ARRDC4, ARSG, ASB7, ASCL1, ASF1A, ASPDH, ATL1, ATOSA, ATP1A3, ATP1A4, AUP1, B9D2, BAD, BAIAP2-DT, BAIAP3, BATF3, BDNF, BMPR1B, BOP1, BPIFA3,
BRAT1, BRD2, BRSK1, BRWD3, BTBD17, BTRC, C10orf62, C10orf67, C12orf56, C16orf54, C16orf82, C16orf96, C19orf81, C2, C2orf15, C5orf15, C6orf163, C8orf44, C8orf44-SGK3, CACNA1E, CACNG4, CALY, CAMK2A, CAND1, CAPN3,
CAPS2, CAST, CAV1, CAVIN4, CBX5, CBX8, CCAR1, CCDC148, CCDC184, CCDC191, CCDC33, CCDC34, CCDC40, CCDC78, CCDC81, CCL17, CCN3, CCNB1, CD70, CDHR3, CDHR4, CDIPTOSP, CDK2, CDK2AP2, CDK5,
CDK6, CDS1, CEBPE, CEBPZ, CELF6, CENPM, CEP112, CEP290, CES3, CFAP126, CFAP161, CFAP20DC, CFAP263, CFAP276, CFAP45, CFAP68, CFAP77, CHLSN, CHMP4B, CHST7, CIBAR2, CIITA, CIMIP1, CIMIP2C, CIMIP6,
CIMIP7, CLCN6, CLDN2, CLDN20, CLIP2, CLK3, CLUL1, CNTFR-AS1, COG7, COL1A2, COL9A1, COPZ2, COQ10A, COQ6, COQ8B, COXFA4L2, CPEB2, CPEB2-DT, CPLANE2, CPT1B, CRIP1, CRIP2, CSNK1G2, CTF1, CTTNBP2,
CTXN2, CXXC1, CYTH2, DAGLA, DBNDD1, DBX2, DCAF6, DCDC1, DCST1, DCST2, DDIT3, DDIT4L, DDN, DEFB124, DEPDC4, DHRS2, DHX8, DICER1, DIO3OS, DIPK2A, DIXDC1, DKFZp451B082, DLG1, DLG2, DLGAP1-AS1,
DMRT3, DMTN, DNAAF6, DNAH7, DNAH9, DNAJC10, DNAJC7, DNAL1, DNER, DOC2A, DOC2GP, DOK1, DPAGT1, DPP10, DQX1, DR1, DRC10, DRC3, DRD5, DSTN, DTNA, DUSP3, DUSP6, DYDC2, DYNC2I2,
DYNC2LI1, DYNLL1, E2F3, EBNA1BP2, EDA2R, EDC4, EEF1DP3, EFHC2, EFHD2, EFNA2, EFNA5, EGOT, EHD1, EIF1, EIF4G2, ELAPOR1, ELF2, EML2, EN2, ENOX1, ENTREP1, EPCIP, EPHA3, EPS15, EPS8L2,
ERI3, ETS2, EYS, F5, FAM107A, FAM110A, FAM135B, FAM167A, FAM181A, FAM181B, FAM20A, FAM219A, FAM76A, FAT2, FBXL15, FBXO36, FGF1, FGF14-AS2, FGFR2, FHIP1B, FIBCD1, FIRRM, FITM1, FLJ16779, FLJ33534,
FLJ44635, FMR1, FNBP1L, FOXD1, FOXD3, FOXN3, FTSJ3, FXYD5, FXYD7, FYB1, FYN, GABRA4, GATA2, GATB, GDA, GDE1, GDF9, GDPGP1, GEMIN8, GGNBP2, GLB1L2, GLI1, GLRX2, GLRX5, GNAI3,
GNAZ, GOLGA5, GOLGB1, GOLM2, GPATCH2, GRAMD1C, GRAMD2B, GREP1, GRIK5, GRM3, GSC, GSG1, GSK3A, GTF2I, GTF2IRD2B, GTF3C4, HAT1, HCAR2, HCG17, HCG18, HCN1, HDAC1, HELT, HELZ2, HINT2,
HIVEP1, HIVEP2, HLA-DMB, HLA-DOB, HLA-DPB1, HLA-DRA, HLX, HM13, HMGB1, HMGN2, HNRNPU, HOATZ, HOXA10, HOXA10-HOXA9, HOXA11, HOXA9, HOXC11, HRAS, HSD11B1L, HSDL1, HSF1, HSPB6, HSPH1, HYPK, ICAM5,
IER5L, IFT43, IGF1, IL18BP, IL1RAPL1, IL5RA, ING1, INKA2, INPP5D, INSYN2A, INTU, IP6K2, IQANK1, IQCF6, IQGAP2, IRS2, ITGAL, ITGB1, ITGB3BP, ITPKA, ITSN1, JAKMIP2, JMJD1C, JOSD2, KAT2A,
KATNAL1, KCNA5, KCNH4, KCNJ1, KCNJ3, KCNJ9, KCNQ1DN, KCNQ5, KCNV2, KCTD11, KCTD17, KDM3A, KDM6A, KIAA1671, KIRREL2, KLF4, KLHL18, KLHL38, KLHL9, KMT5C, KRTAP20-3, KRTAP5-AS1, KY, L3MBTL2, LAG3,
LFNG, LGI4, LGMN, LIAT1, LIM2, LINC-PINT, LINC-ROR, LINC00222, LINC00838, LINC00856, LINC00908, LINC01089, LINC01126, LINC01132, LINC01141, LINC01551, LINC01973, LINS1, LIX1, LMO7, LOC100130451, LOC100130987, LOC145783, LOC151484, LONRF3,
LOXL1, LPCAT4, LRGUK, LRIG1, LRRC23, LRRC41, LRRC46, LRRC49, LRRC8B, LSM14B, LSM6, LTBP4, LUC7L3, LYRM4, LYSMD1, MACROD2, MAFB, MAGED1, MAP1A, MAP3K14, MAP6, MAP7D1, MAPK10, MAPK11, MAPK8IP1,
MAPKBP1, MAPT-IT1, MCAM, MDGA2, MDH1B, MED25, MED29, METRN, MGC27345, MIB2, MID2, MIEF1, MIER1, MIMT1, MINDY4, MIR107, MIR1179, MIR124-3, MIR1247, MIR1289-2, MIR132, MIR135A2, MIR1469, MIR152, MIR183,
MIR196B, MIR212, MIR296, MIR298, MIR3126, MIR3619, MIR3665, MIR3912, MIR3913-1, MIR4260, MIR4638, MIR4667, MIR4686, MIR4690, MIR4793, MIR497HG, MIR5692C2, MIR593, MIR618, MIR657, MIR7-2, MIR760, MIR9-1HG, MIR92B, MIR937,
MIR96, MORF4L2, MORN2, MORN4, MPPED2, MRPL20-AS1, MRPL47, MRPS2, MSANTD1, MSLN, MSRB1, MST1L, MUC1, MYADM, MYADML, MYC, MYO1C, MYORG, MYOZ2, NAA20, NAB2, NAT14, NAV2-AS5, NCS1, NDUFA9,
NDUFAF3, NDUFB11, NDUFS3, NECAB1, NECTIN3-AS1, NEGR1, NEK7, NET1, NEUROD2, NF1P2, NFATC4, NFE2, NFIB, NFIC, NFIX, NHERF4, NHLRC1, NIM1K, NKX2-1, NKX2-3, NLGN2, NLRX1, NOL4, NOS1, NOVA2,
NPAS4, NQO1, NR2F2, NR2F6, NR4A1, NR4A2, NUCB2, NUDC, ODF1, OGDH, OLFM1, OPRL1, OR51E2, OR6X1, OR8B8, ORAI3, OSCP1, OTOF, P2RX6, P2RX6P, P3H3, P4HA1, PACRG, PAGR1, PAK6,
PAN3, PARD3, PART1, PBDC1, PCDH1, PCDHA4, PCDHB1, PCDHGB1, PCDHGB3, PCNA, PCOLCE-AS1, PCP4L1, PDCD6, PDCL2, PDE3A, PDGFA, PDZD4, PEA15, PELI1, PES1, PEX11A, PEX5, PHACTR1, PHC1, PHKG2,
PHOSPHO2, PHOSPHO2-KLHL23, PICK1, PIGS, PIH1D2, PIK3R4, PIM2, PIM3, PINLYP, PITPNM1, PITX2, PITX3, PKD2, PLA2G4D, PLEKHB1, PLIN5, PLK2, PLTP, PLXND1, PMFBP1, PNMA1, POLL, POLR2F, PPFIBP2, PPIB,
PPIL2, PPIP5K1, PPM1H, PPP1R17, PPP1R3B, PPP1R42, PPP5C, PPT2, PPT2-EGFL8, PRDM13, PRELP, PREPL, PREX1, PRKAA1, PRKACA, PRKCG, PRKD2, PRL, PRR7, PRRT2, PRRX1, PRSS54, PSME1, PSME2, PSMF1,
PTCH2, PTGES3L, PTGES3L-AARSD1, PTGS1, PTH2, PTPN1, PUM1, PXN-AS1, RAB1B, RAB3GAP1, RAPGEF3, RAPGEFL1, RAPSN, RARA, RAVER2, RBP5, RD3, RDX, REXO1, RFC5, RFX1, RFX2, RFX3, RFX4, RGS16,
RGS3, RHBG, RHPN1-AS1, RMI1, RND2, RNF141, RNF25, RNF40, ROBO1, RPL23, RPL35A, RPP38, RPS2, RPS6KA5, RPTOR, RSPH1, RSPH14, RSPH3, RTL6, RTN1, RTN4, RTP2, RUFY1, RUVBL1, SAFB,
SALL2, SATB1, SCN2B, SDAD1, SDC1, SDCBP2, SDK1, SEC13, SEC14L2, SEC61A2, SEC62, SEMA4A, SEMA5B, SENP3, SENP3-EIF4A1, SERTAD4BP, SETD4, SETD7, SEZ6L2, SF3A1, SFR1, SGSM2, SH2D6, SH3D19, SH3GL3,
SHANK1, SIK1, SIPA1, SIX1, SIX4, SIX6, SKIL, SLAIN2, SLC1A6, SLC22A5, SLC25A1, SLC25A25, SLC25A5-AS1, SLC35A3, SLC35F1, SLC38A6, SLC44A4, SLC5A6, SLC60A2, SLC68A1, SLC8A3, SLIRP-OT1, SLITRK5, SMAD1, SMAD4,
SMAD9, SMG7-AS1, SMPD2, SNAR-F, SNHG18, SNIP1, SNORA10, SNORA21, SNORA50A, SNORA51, SNORA64, SNORA66, SNORD56, SNORD57, SNORD8, SNORD86, SNORD9, SNORD91A, SNORD91B, SNX12, SOX18, SPA17, SPAG4, SPAG8, SPATA6L,
SPG21, SPICE1, SPINDOC, SPMIP6, SPNS2, SPRED3, SPTAN1, SPTBN4, SQSTM1, SRPX, SSC5D, SSX2IP, ST13, STMN4, STOML2, STPG3, STRN4, STX18, STX8, SUSD6, SYT13, SYT4, SYT6, SYT7, TAAR3P,
TADA3, TAFA5, TASP1, TBATA, TBC1D19, TBC1D22A, TBC1D25, TBCEL, TCEA2, TECPR2, TEKT2, TENM4, TENT5C, TENT5D, TESK1, TEX55, TEX9, THBS3, THUMPD3-AS1, TKFC, TM9SF1, TM9SF4, TMEM107, TMEM129, TMEM158,
TMEM164, TMEM17, TMEM229A, TMEM243, TMEM270, TMEM67, TMEM8B, TMEM95, TNFSF12, TNFSF12-TNFSF13, TNRC18, TNXB, TOB1-AS1, TOX3, TP53BP1, TPPP3, TRAF3, TRAF4, TRAK1, TREML2, TRERF1, TRHDE, TRIM2, TRIP4, TRIT1,
TRPC1, TRPC4, TRPS1, TSLIG2, TSNAXIP1, TSPAN19, TSPAN3, TSPOAP1, TSPOAP1-AS1, TTC16, TTC7B, TUB, TUBB2B, TUBE1, TUNAR, TXNDC17, U2AF2, UBB, UBE2A, UBE2B, UBE2H, UBE3D, UBE4B, UBXN11, UBXN2B,
UBXN6, UFSP2, UPK2, USH1G, USP12, USP19, USP27X-DT, USP31, USP43, UST, UST-AS1, VEGFA, VMA22, VPS13A-AS1, WDR26, WDR49, WDR7, WDR97, WEE1, WFDC3, WFDC6, WHR1, WHRN, WIZ, XKRX,
YIPF5, YOD1, YWHAQ, ZBTB18, ZBTB40, ZC2HC1C, ZC3H12A, ZCCHC8, ZDHHC23, ZNF184, ZNF24, ZNF384, ZNF574, ZNF653, ZNF768, ZPBP, ZSWIM2
